Organism: Sus scrofa
Source: Gene Ontology annotations
Aspect: molecular function
Evidence codes: IBA biological aspect of ancestor; IEA electronic annotation; ISS sequence or structural similarity

Genes annotated directly (5):
- DESI2 (desumoylating isopeptidase 2): enables, IEA; ISS
- UCHL1 (ubiquitin C-terminal hydrolase L1): enables, IEA; ISS; IBA
- UCHL3 (ubiquitin C-terminal hydrolase L3): enables, IEA; ISS; IBA
- UCHL5 (ubiquitin C-terminal hydrolase L5): enables, IEA; IBA; ISS
- USP37 (ubiquitin specific peptidase 37): enables, IEA; IBA; ISS

Genes annotated directly: enables, IEA; IBA (64):
- A0A286ZRB2
- A0A287BGM8
- A0A8W4FD34
- ALG13 (ALG13 UDP-N-acetylglucosaminyltransferase subunit)
- ATXN3 (ataxin 3)
- CYLD
- F1RTE2
- I3LMY9
- JOSD1 (Josephin domain containing 1)
- LOC100515534 (ubiquitin carboxyl-terminal hydrolase 42)
- LOC100626328 (ubiquitin carboxyl-terminal hydrolase 17-like protein 6)
- LOC110258488 (ubiquitin carboxyl-terminal hydrolase 17-like protein 6)
- OTUB2
- OTUD1
- OTUD3
- OTUD4
- OTUD5
- OTUD6A
- OTUD6B
- OTUD7A
- OTUD7B
- OTULIN
- TNFAIP3 (TNF alpha induced protein 3)
- USP1 (ubiquitin specific peptidase 1)
- USP10 (ubiquitin specific peptidase 10)
- USP12 (ubiquitin specific peptidase 12)
- USP13 (ubiquitin specific peptidase 13)
- USP14 (ubiquitin specific peptidase 14)
- USP15 (ubiquitin specific peptidase 15)
- USP16 (ubiquitin specific peptidase 16)
- USP18 (ubiquitin specific peptidase 18)
- USP19 (ubiquitin specific peptidase 19)
- USP2 (ubiquitin specific peptidase 2)
- USP20 (ubiquitin specific peptidase 20)
- USP21 (ubiquitin specific peptidase 21)
- USP22 (ubiquitin specific peptidase 22)
- USP24 (ubiquitin specific peptidase 24)
- USP25 (ubiquitin specific peptidase 25)
- USP27X (ubiquitin specific peptidase 27 X-linked)
- USP3 (ubiquitin specific peptidase 3)
- USP30 (ubiquitin specific peptidase 30)
- USP31 (ubiquitin specific peptidase 31)
- USP33 (ubiquitin specific peptidase 33)
- USP34 (ubiquitin specific peptidase 34)
- USP35 (ubiquitin specific peptidase 35)
- USP36 (ubiquitin specific peptidase 36)
- USP38 (ubiquitin specific peptidase 38)
- USP4 (ubiquitin specific peptidase 4)
- USP40 (ubiquitin specific peptidase 40)
- USP43 (ubiquitin specific peptidase 43)
- USP44 (ubiquitin specific peptidase 44)
- USP45 (ubiquitin specific peptidase 45)
- USP46 (ubiquitin specific peptidase 46)
- USP47 (ubiquitin specific peptidase 47)
- USP48 (ubiquitin specific peptidase 48)
- USP5 (ubiquitin specific peptidase 5)
- USP50 (ubiquitin specific peptidase 50)
- USP51 (ubiquitin specific peptidase 51)
- USP7 (ubiquitin specific peptidase 7)
- USP8 (ubiquitin specific peptidase 8)
- USP9X (ubiquitin specific peptidase 9 X-linked)
- VCPIP1 (valosin containing protein interacting protein 1)
- YOD1
- ZRANB1 (zinc finger RANBP2-type containing 1)

Genes annotated directly: enables, IEA (20):
MINDY1, USP32, USP28, ZUP1, OTUB1, MINDY4B, BRCC3, A0A287BBW6, MINDY2, USP39, I3LHI4, USP53, BAP1, USP49, MINDY4, USP11, JOSD2, MINDY3, USP54, EIF3F

GO term: cysteine-type deubiquitinase activity
An thiol-dependent isopeptidase activity that cleaves ubiquitin from a target protein to which it is conjugated.
Identifier: GO:0004843
Synonyms: thiol-dependent deubiquitinase; thiol-dependent ubiquitin-specific protease activity; thiol-dependent ubiquitinyl hydrolase activity
Parent terms: is a cysteine-type peptidase activity; is a deubiquitinase activity
